Organism: Mus musculus
Source: miEAA, GO Annotations indirect mature

microRNAs (30):
mmu-miR-105 mmu-miR-129-1-3p mmu-miR-129-2-3p mmu-miR-129-5p mmu-miR-1894-5p mmu-miR-1896 mmu-miR-1938 mmu-miR-207 mmu-miR-24-3p mmu-miR-291a-3p mmu-miR-294-3p mmu-miR-295-3p mmu-miR-29a-3p mmu-miR-302a-3p mmu-miR-302b-3p mmu-miR-302d-3p mmu-miR-3064-5p mmu-miR-3085-3p mmu-miR-3087-3p mmu-miR-3093-3p mmu-miR-30e-5p mmu-miR-3110-5p mmu-miR-324-3p mmu-miR-343 mmu-miR-3470b
mmu-miR-467b-5p mmu-miR-5101 mmu-miR-5125 mmu-miR-546 mmu-miR-712-5p

microRNA set: lipase activity (GO:0016298)
